# Chorioretinal atrophy progressive bifocal

Organism: Homo sapiens
Source: Enrichr library Rare Diseases AutoRIF Gene Lists
Set type: genes associated with a disease
Resource: https://amp.pharm.mssm.edu/geneshot/

Genes (16):
- ABCA4 (ATP binding cassette subfamily A member 4)
- ADAMTS18 (ADAM metallopeptidase with thrombospondin type 1 motif 18)
- BAD (BCL2 associated agonist of cell death)
- BEST1 (bestrophin 1)
- C1QTNF5 (C1q and TNF related 5)
- CD4 (CD4 molecule)
- CHM (CHM Rab escort protein)
- ERG (ETS transcription factor ERG)
- IMPG1 (interphotoreceptor matrix proteoglycan 1)
- IMPG2 (interphotoreceptor matrix proteoglycan 2)
- LRPAP1 (LDL receptor related protein associated protein 1)
- OPN1LW (opsin 1, long wave sensitive)
- POLE (DNA polymerase epsilon, catalytic subunit)
- RPE (ribulose-5-phosphate-3-epimerase)
- SP2 (Sp2 transcription factor)
- VEGFA (vascular endothelial growth factor A)
